Organism: Schizosaccharomyces pombe
Source: PomBase single-locus phenotype annotations (part 2 of 2)

Genes whose perturbation gives this phenotype, continued:
- hsp104: hsp104delta (deletion, Flow cytometry data) PMID:33260998
- apl2: apl2-929 (unknown, Not assayed or wild type, cell growth assay) PMID:19366728
- chl1: chl1delta (deletion, Flow cytometry data) PMID:33260998
- rxt2: rxt2delta (deletion, Flow cytometry data) PMID:33260998
- csi1: csi1delta (deletion, Flow cytometry data) PMID:33260998
- csn2: csn2delta (deletion, Flow cytometry data) PMID:33260998
- phx1: phx1delta (deletion, Flow cytometry data) PMID:33260998
- hel2: rqt1delta (deletion, Flow cytometry data) PMID:33260998
- mlh1: mlh1delta (deletion, Flow cytometry data) PMID:33260998
- raf1: raf1delta (deletion, Flow cytometry data) PMID:33260998
- phb2: phb2delta (deletion, Flow cytometry data) PMID:33260998
- arb2: arb2delta (deletion, Flow cytometry data) PMID:33260998
- sim3: sim3delta (deletion, Flow cytometry data) PMID:33260998
- mde4: mde4delta (deletion, Flow cytometry data) PMID:33260998
- tcg1: tcg1delta (deletion, Flow cytometry data) PMID:33260998
- exo1: exo1delta (deletion, Flow cytometry data) PMID:33260998
- rhp6: rhp6delta (deletion, Flow cytometry data) PMID:33260998
- spf1: spf1delta (deletion, Flow cytometry data) PMID:33260998
- dsc4: dsc4delta (deletion, Flow cytometry data) PMID:33260998
- rik1: rik1delta (deletion, Flow cytometry data) PMID:33260998
- sec63: sec63delta (deletion, Flow cytometry data) PMID:33260998
- dcr1: dcr1-5 (amino_acid_mutation, Not assayed or wild type, cell growth assay) PMID:27738016; dcr1delta (deletion, Flow cytometry data) PMID:33260998; dcr1delta (deletion, cell growth assay) PMID:27984744; 2 more
- tra1: tra1delta (deletion, Flow cytometry data) PMID:33260998
- dlc1: dlc1delta (deletion, Flow cytometry data) PMID:33260998
- rpc40: rpc40-410 (unknown, Not assayed or wild type, cell growth assay) PMID:19366728
- SPOM_SPAC1071.09C: djc9delta (deletion, Flow cytometry data) PMID:33260998
- mdv1: mdv1delta (deletion, Flow cytometry data) PMID:33260998
- pcf3: pcf3delta (deletion, Flow cytometry data) PMID:33260998
- klp8: klp8delta (deletion, Flow cytometry data) PMID:33260998
- dhc1 (dynein heavy chain, minus-end directed microtubule motor Dhc1): dhc1delta (deletion, Flow cytometry data) PMID:33260998
- kms1: kms1delta (deletion, Flow cytometry data) PMID:33260998
- hht2 (histone H3 h3.2): hht2delta (deletion, Flow cytometry data) PMID:33260998; hht2-K9A (amino_acid_mutation, Not assayed or wild type, cell growth assay) PMID:27984744
- mgs1: mgs1delta (deletion, Flow cytometry data) PMID:33260998
- SPOM_SPAC12G12.16C (XP-G family Fen1-like nuclease): SPAC12G12.16cdelta (deletion, Flow cytometry data) PMID:33260998
- abp2: abp2delta (deletion, Flow cytometry data) PMID:33260998
- alp7: alp7delta (deletion, Flow cytometry data) PMID:33260998
- bis1: bis1delta (deletion, Flow cytometry data) PMID:33260998
- rhp18: rhp18delta (deletion, Flow cytometry data) PMID:33260998
- klp6: klp6delta (deletion, Flow cytometry data) PMID:33260998
- snt1: snt1delta (deletion, Flow cytometry data) PMID:33260998
- pcf2: pcf2delta (deletion, Flow cytometry data) PMID:33260998
- pub3: pub3delta (deletion, Flow cytometry data) PMID:33260998
- csi2: csi2delta (deletion, Flow cytometry data) PMID:33260998
- cdc13: cdc13-563 (amino_acid_mutation, Not assayed or wild type, cell growth assay) PMID:19366728
- prr1: prr1delta (deletion, Flow cytometry data) PMID:33260998
- set6: set6delta (deletion, Flow cytometry data) PMID:33260998
- sgf29 (SAGA complex subunit Sgf29): sgf29delta (deletion, Flow cytometry data) PMID:33260998
- apm1: apm1delta (deletion, Flow cytometry data) PMID:33260998
- ddb1: ddb1delta (deletion, Flow cytometry data) PMID:33260998
- mod21: mod21delta (deletion, Flow cytometry data) PMID:33260998
- laf2: laf2delta (deletion, Flow cytometry data) PMID:33260998
- cul3 (cullin 3): cul3delta (deletion, Flow cytometry data) PMID:33260998
- hst4: hst4delta (deletion, Flow cytometry data) PMID:33260998
- sen1: sen1delta (deletion, Flow cytometry data) PMID:33260998
- sub1: sub1delta (deletion, Flow cytometry data) PMID:33260998
- cyp4: cyp4delta (deletion, Flow cytometry data) PMID:33260998
- pku70: pku70delta (deletion, Flow cytometry data) PMID:33260998
- fkh1: fkh1delta (deletion, Flow cytometry data) PMID:33260998
- cdt2: cdt2delta (deletion, Flow cytometry data) PMID:33260998
- nog2 (ribosome export GTPase): nog2delta (deletion, Flow cytometry data) PMID:33260998
- msh1: msh1delta (deletion, Flow cytometry data) PMID:33260998
- shg1: shg1delta (deletion, Flow cytometry data) PMID:33260998
- oca3: oca3delta (deletion, Flow cytometry data) PMID:33260998
- rnf170: rnf170delta (deletion, Flow cytometry data) PMID:33260998
- exo5: exo5delta (deletion, Flow cytometry data) PMID:33260998
- pyk1: pyk1-67 (amino_acid_mutation, Not assayed or wild type, cell growth assay) PMID:19366728
- rad3: rad3delta (deletion, Flow cytometry data) PMID:33260998
- saf1: saf1delta (deletion, Flow cytometry data) PMID:33260998
- ubr11: ubr11delta (deletion, Flow cytometry data) PMID:33260998
- fml2: fml2delta (deletion, Flow cytometry data) PMID:33260998
- trt1: trt1delta (deletion, Flow cytometry data) PMID:33260998
- SPOM_SPBC15C4.06C: rnf181delta (deletion, Flow cytometry data) PMID:33260998
- dad5: dad5delta (deletion, Flow cytometry data) PMID:33260998
- swd3: swd3delta (deletion, Flow cytometry data) PMID:33260998
- cuf1: cuf1delta (deletion, Flow cytometry data) PMID:33260998
- dad2: dad2delta (deletion, Flow cytometry data) PMID:33260998
- mus81: mus81delta (deletion, Flow cytometry data) PMID:33260998
- xdj1: xdj1delta (deletion, Flow cytometry data) PMID:33260998
- sde2: sde2delta (deletion, Flow cytometry data) PMID:33260998
- SPOM_SPBC19G7.04: SPBC19G7.04delta (deletion, Flow cytometry data) PMID:33260998
- rhp23: rhp23delta (deletion, Flow cytometry data) PMID:33260998
- rad2: rad2delta (deletion, Flow cytometry data) PMID:33260998
- knk1: knk1delta (deletion, Flow cytometry data) PMID:33260998
- dma1: dma1delta (deletion, Flow cytometry data) PMID:33260998
- srs2 (UvrD subfamily ATP-dependent DNA helicase): srs2delta (deletion, Flow cytometry data) PMID:33260998
- ubi4: ubi4delta (deletion, Flow cytometry data) PMID:33260998
- eaf7: eaf7delta (deletion, Flow cytometry data) PMID:33260998
- ers1: ers1delta (deletion, Flow cytometry data) PMID:33260998
- mto2: mto2delta (deletion, Flow cytometry data) PMID:33260998
- psi1: psi1delta (deletion, Flow cytometry data) PMID:33260998
- hip1: hip1delta (deletion, Flow cytometry data) PMID:33260998
- fta6: fta6delta (deletion, Flow cytometry data) PMID:33260998
- rhp26: rhp26delta (deletion, Flow cytometry data) PMID:33260998
- rsc1: rsc1delta (deletion, Flow cytometry data) PMID:33260998
- SPOM_SPAC1F12.06C: SPAC1F12.06cdelta (deletion, Flow cytometry data) PMID:33260998
- fin1: fin1delta (deletion, Flow cytometry data) PMID:33260998
- cda1: cda1delta (deletion, Flow cytometry data) PMID:33260998
- SPOM_SPCC320.03: rgt1delta (deletion, Flow cytometry data) PMID:33260998
- rap1: rap1delta (deletion, Flow cytometry data) PMID:33260998
- asr1: asr1delta (deletion, Flow cytometry data) PMID:33260998
- jmj4: jmj4delta (deletion, Flow cytometry data) PMID:33260998
- cdb4: cdb4delta (deletion, Flow cytometry data) PMID:33260998
- rad57: rad57delta (deletion, Flow cytometry data) PMID:33260998
- fft3 (protein Fft3): fft3delta (deletion, Flow cytometry data) PMID:33260998
- caf16: caf16delta (deletion, Flow cytometry data) PMID:33260998
- gad8: gad8delta (deletion, Flow cytometry data) PMID:33260998
- mbx2: mbx2delta (deletion, Flow cytometry data) PMID:33260998
- erj5: erj5delta (deletion, Flow cytometry data) PMID:33260998
- ubc6: ubc6delta (deletion, Flow cytometry data) PMID:33260998
- alp16: alp16delta (deletion, Flow cytometry data) PMID:33260998
- nsk1: nsk1delta (deletion, Flow cytometry data) PMID:33260998
- rad50: rad50delta (deletion, Flow cytometry data) PMID:33260998
- ssm4: ssm4delta (deletion, Flow cytometry data) PMID:33260998
- xrc4: xrc4delta (deletion, Flow cytometry data) PMID:33260998
- ssp2: ssp2delta (deletion, Flow cytometry data) PMID:33260998
- cce1: cce1delta (deletion, Flow cytometry data) PMID:33260998
- est1: est1delta (deletion, Flow cytometry data) PMID:33260998
- tos4: tos4delta (deletion, Flow cytometry data) PMID:33260998
- sqs2: sqs2delta (deletion, Flow cytometry data) PMID:33260998
- pcf1: pcf1delta (deletion, Flow cytometry data) PMID:33260998
- hrf1: hrf1-676 (amino_acid_mutation, Not assayed or wild type, cell growth assay) PMID:19366728
- mug62: mug62delta (deletion, Flow cytometry data) PMID:33260998
- toc1: toc1delta (deletion, Flow cytometry data) PMID:33260998
- snd1: snd1delta (deletion, Flow cytometry data) PMID:33260998
- wos2 (p23 chaperone protein wos2): wos2delta (deletion, Flow cytometry data) PMID:33260998
- dal81: dal81delta (deletion, Flow cytometry data) PMID:33260998
- pdk1 (serine/threonine protein kinase Ppk21/Pdk1): pdk1delta (deletion, Flow cytometry data) PMID:33260998
- mhf1: mhf1delta (deletion, Flow cytometry data) PMID:33260998
- arb1: arb1delta (deletion, Flow cytometry data) PMID:33260998
- eme1: eme1delta (deletion, Flow cytometry data) PMID:33260998
- pso2 (DNA 5' exonuclease): pso2delta (deletion, Flow cytometry data) PMID:33260998
- caf1: caf1delta (deletion, Flow cytometry data) PMID:33260998
- ubi5: ubi5delta (deletion, Flow cytometry data) PMID:33260998
- elg1: elg1delta (deletion, Flow cytometry data) PMID:33260998
- erf1: sup45-554 (amino_acid_mutation, Not assayed or wild type, cell growth assay) PMID:19366728
- mot2: mot2delta (deletion, Flow cytometry data) PMID:33260998
- spt2: spt2delta (deletion, Flow cytometry data) PMID:33260998
- SPOM_SPAC12B10.01C: hul6delta (deletion, Flow cytometry data) PMID:33260998
- hip3: hip3delta (deletion, Flow cytometry data) PMID:33260998
- ntu2: ntu2delta (deletion, Flow cytometry data) PMID:33260998
- bqt1: bqt1delta (deletion, Flow cytometry data) PMID:33260998
- meu13: meu13delta (deletion, Flow cytometry data) PMID:33260998
- lem2: lem2delta (deletion, Flow cytometry data) PMID:33260998
- cmb1: cmb1delta (deletion, Flow cytometry data) PMID:33260998
- hop1 (synaptonemal complex-associated protein hop1): hop1delta (deletion, Flow cytometry data) PMID:33260998
- SPOM_SPAC2H10.01: SPAC2H10.01delta (deletion, Flow cytometry data) PMID:33260998
- SPOM_SPBC56F2.05C: SPBC56F2.05cdelta (deletion, Flow cytometry data) PMID:33260998
- rpb9: rpb9delta (deletion, Flow cytometry data) PMID:33260998
- SPOM_SPAC25B8.11: SPAC25B8.11delta (deletion, Flow cytometry data) PMID:33260998
- dad1: dad1delta (deletion, Flow cytometry data) PMID:33260998
- yaf9: yaf9delta (deletion, Flow cytometry data) PMID:33260998
- ubc13: ubc13delta (deletion, Flow cytometry data) PMID:33260998
- laf1: laf1delta (deletion, Flow cytometry data) PMID:33260998
- klf1 (DNA-binding transcription factor, zf-fungal binuclear cluster type Klf1): klf1delta (deletion, Flow cytometry data) PMID:33260998
- psl1: psl1delta (deletion, Flow cytometry data) PMID:33260998
- hht1: hht1delta (deletion, Flow cytometry data) PMID:33260998
- pdi2: pdi2delta (deletion, Flow cytometry data) PMID:33260998
- mhf2: mhf2delta (deletion, Flow cytometry data) PMID:33260998
- reb1: reb1delta (deletion, Flow cytometry data) PMID:33260998
- ctf8: ctf8delta (deletion, Flow cytometry data) PMID:33260998
- atg17: atg17delta (deletion, Flow cytometry data) PMID:33260998
- mit1: mit1delta (deletion, Flow cytometry data) PMID:33260998
- SPOM_SPCC737.07C: SPCC737.07cdelta (deletion, Flow cytometry data) PMID:33260998
- pas4: pas4delta (deletion, Flow cytometry data) PMID:33260998
- ecm29: ecm29delta (deletion, Flow cytometry data) PMID:33260998
- pdp1: pdp1delta (deletion, Flow cytometry data) PMID:33260998
- spc19: spc19delta (deletion, Flow cytometry data) PMID:33260998
- bag101: bag101delta (deletion, Flow cytometry data) PMID:33260998
- ppk15: ppk15delta (deletion, Flow cytometry data) PMID:33260998
- pfd6: pfd6delta (deletion, Flow cytometry data) PMID:33260998
- cfh1: cfh1delta (deletion, Flow cytometry data) PMID:33260998
- ase1: ase1delta (deletion, Flow cytometry data) PMID:33260998
- rfp1: rfp1delta (deletion, Flow cytometry data) PMID:33260998
- SPOM_SPCC757.04: SPCC757.04delta (deletion, Flow cytometry data) PMID:33260998
- lsk1: lsk1delta (deletion, Flow cytometry data) PMID:33260998
- rpn501: rpn501delta (deletion, Flow cytometry data) PMID:33260998
- ape4: ape4delta (deletion, Flow cytometry data) PMID:33260998
- hrp3: hrp3delta (deletion, Flow cytometry data) PMID:33260998
- ppe1 (serine/threonine protein phosphatase PP6 catalytic subunit Ppe1): ppe1delta (deletion, Flow cytometry data) PMID:33260998
- hsp20: hsp20delta (deletion, Flow cytometry data) PMID:33260998
- brl1: brl1delta (deletion, Flow cytometry data) PMID:33260998
- rdh54: rdh54delta (deletion, Flow cytometry data) PMID:33260998
- epr1: epr1delta (deletion, Flow cytometry data) PMID:33260998
- klp9: klp9delta (deletion, Flow cytometry data) PMID:33260998
- sea3: sea3delta (deletion, Flow cytometry data) PMID:33260998
- nrl1: nrl1delta (deletion, Flow cytometry data) PMID:33260998
- raf2: raf2delta (deletion, Flow cytometry data) PMID:33260998
- gaf1: gaf1delta (deletion, Flow cytometry data) PMID:33260998
- dca7: dca7delta (deletion, Flow cytometry data) PMID:33260998
- toe1: toe1delta (deletion, Flow cytometry data) PMID:33260998
- fcp1: fcp1-R223K (amino_acid_mutation, Not assayed or wild type, cell growth assay) PMID:19366728
- dsk1: dsk1delta (deletion, Flow cytometry data) PMID:33260998
- mca1: mca1delta (deletion, Flow cytometry data) PMID:33260998
- cay1: cay1delta (deletion, Flow cytometry data) PMID:33260998
- ptb1: ptb1-124 (amino_acid_mutation, Not assayed or wild type, cell growth assay) PMID:19366728
- pms1: pms1delta (deletion, Flow cytometry data) PMID:33260998
- abo2: abo2delta (deletion, Flow cytometry data) PMID:33260998
- mms19: mms19delta (deletion, Flow cytometry data) PMID:33260998
- ero11 (ER oxidoreductin Ero1a): ero11delta (deletion, Flow cytometry data) PMID:33260998
- rlp1: rlp1delta (deletion, Flow cytometry data) PMID:33260998
- spo15: spo15delta (deletion, Flow cytometry data) PMID:33260998
- iss10: iss10delta (deletion, Flow cytometry data) PMID:33260998
- vgl1: vgl1delta (deletion, Flow cytometry data) PMID:33260998
- png1: png1delta (deletion, Flow cytometry data) PMID:33260998
- SPOM_SPAC1F7.11C: SPAC1F7.11cdelta (deletion, Flow cytometry data) PMID:33260998
- mes1: mes1delta (deletion, Flow cytometry data) PMID:33260998
- hrk1: hrk1delta (deletion, Flow cytometry data) PMID:33260998
- cha4: cha4delta (deletion, Flow cytometry data) PMID:33260998
- toe3: toe3delta (deletion, Flow cytometry data) PMID:33260998
- csc4: csc4delta (deletion, Flow cytometry data) PMID:33260998
- stc1: stc1delta (deletion, Flow cytometry data) PMID:33260998
- ada2: ada2delta (deletion, Flow cytometry data) PMID:33260998
- yox1: yox1delta (deletion, Flow cytometry data) PMID:33260998
- arp8: arp8delta (deletion, Flow cytometry data) PMID:33260998
- SPOM_SPBC1604.16C: SPBC1604.16cdelta (deletion, Flow cytometry data) PMID:33260998
- sam1 (S-adenosylmethionine synthetase): sam1-1 (amino_acid_mutation, Not assayed or wild type, cell growth assay) PMID:30240645; sam1-3 (amino_acid_mutation, Not assayed or wild type, cell growth assay) PMID:30240645
- cdc73: cdc73delta (deletion, Flow cytometry data) PMID:33260998; cdc73delta (deletion, Flow cytometry data) PMID:31315658
- duo1: duo1delta (deletion, Flow cytometry data) PMID:33260998
- rpa34: rpa34delta (deletion, Flow cytometry data) PMID:33260998
- cti6: cti6delta (deletion, Flow cytometry data) PMID:33260998
- pog1: pog1delta (deletion, Flow cytometry data) PMID:33260998
- ofd2: ofd2delta (deletion, Flow cytometry data) PMID:33260998
- sco1 (copper chaperone Sco1): sco1delta (deletion, Flow cytometry data) PMID:33260998
- dpb4: dpb4delta (deletion, Flow cytometry data) PMID:33260998
- arp9: arp9delta (deletion, Flow cytometry data) PMID:33260998
- mst2: mst2delta (deletion, cell growth assay) PMID:27738016
- tpr1: tpr1delta (deletion, Flow cytometry data) PMID:31315658
- spp27: spp27delta (deletion, Flow cytometry data) PMID:33260998
- hob1: hob1delta (deletion, Flow cytometry data) PMID:33260998
- paf1 (RNA polymerase II-associated Paf1 complex protein): paf1delta (deletion, Flow cytometry data) PMID:33260998; paf1delta (deletion, Flow cytometry data) PMID:31315658
- sre1: sre1delta (deletion, Flow cytometry data) PMID:33260998
- gcn5: gcn5delta (deletion, Flow cytometry data) PMID:33260998
- nts1: nts1delta (deletion, Flow cytometry data) PMID:33260998
- msh2: msh2delta (deletion, Flow cytometry data) PMID:33260998
- cyp9: cyp9delta (deletion, Flow cytometry data) PMID:33260998
- rhp41: rhp41delta (deletion, Flow cytometry data) PMID:33260998
- rad17: rad17delta (deletion, Flow cytometry data) PMID:33260998
- clr2: clr2delta (deletion, Flow cytometry data) PMID:33260998
- jmj1: jmj1delta (deletion, Flow cytometry data) PMID:33260998
- hrq1: hrq1delta (deletion, Flow cytometry data) PMID:33260998
- nud3 (nuclear movement protein nudc): nud3delta (deletion, Flow cytometry data) PMID:33260998
- iws1: iws1delta (deletion, Flow cytometry data) PMID:33260998
- mal3: mal3delta (deletion, Flow cytometry data) PMID:33260998
- iec3: iec3delta (deletion, Flow cytometry data) PMID:33260998
- irc20 (ATP-dependent DNA helicase): irc20delta (deletion, Flow cytometry data) PMID:33260998
- glm2: glm2delta (deletion, Flow cytometry data) PMID:33260998
- ubc14: ubc14delta (deletion, Flow cytometry data) PMID:33260998
- rpn10: rpn10delta (deletion, Flow cytometry data) PMID:33260998
- hht3: hht3delta (deletion, Flow cytometry data) PMID:33260998
- hen1: hen1delta (deletion, Flow cytometry data) PMID:33260998
- swd22: swd22delta (deletion, Flow cytometry data) PMID:33260998
- byr3: byr3delta (deletion, Flow cytometry data) PMID:33260998
- pps1: pps1-160 (amino_acid_mutation, Not assayed or wild type, cell growth assay) PMID:19366728
- pex8: pex8delta (deletion, Flow cytometry data) PMID:33260998
- ies6: ies6delta (deletion, Flow cytometry data) PMID:33260998
- rsv2: rsv2delta (deletion, Flow cytometry data) PMID:33260998
- csc3: csc3delta (deletion, Flow cytometry data) PMID:33260998
- adn3: adn3delta (deletion, Flow cytometry data) PMID:33260998
- toe2: toe2delta (deletion, Flow cytometry data) PMID:33260998
- emc3: emc3delta (deletion, Flow cytometry data) PMID:33260998
- pdp3: pdp3delta (deletion, Flow cytometry data) PMID:33260998
- clr1 (SHREC complex intermodule linker subunit Clr1): clr1delta (deletion, Flow cytometry data) PMID:33260998
- fps1: fps1-439 (unknown, Not assayed or wild type, cell growth assay) PMID:19366728
- toe4: toe4delta (deletion, Flow cytometry data) PMID:33260998
- rhp14: rhp14delta (deletion, Flow cytometry data) PMID:33260998

Phenotype: loss of viability in G0
A cell population phenotype in which a smaller than normal proportion of cells in the population remains viable after entering G0 phase.
Identifier: FYPO:0006518
Synonyms: loss of viability in cell quiescence; loss of viability in quiescence
Parent terms: is a loss of viability upon nitrogen starvation
